Organism: Homo sapiens
Source: miEAA, GO Annotations indirect mature

microRNAs (47):
hsa-miR-122b-5p hsa-miR-1260a hsa-miR-1260b hsa-miR-128-3p hsa-miR-129-5p hsa-miR-1324 hsa-miR-141-5p hsa-miR-181a-5p hsa-miR-181b-5p hsa-miR-181c-5p hsa-miR-181d-5p hsa-miR-188-3p hsa-miR-200b-3p hsa-miR-200c-3p hsa-miR-205-5p hsa-miR-3148 hsa-miR-3153 hsa-miR-3156-3p hsa-miR-3529-5p hsa-miR-3651 hsa-miR-379-5p hsa-miR-3927-3p hsa-miR-429 hsa-miR-4448 hsa-miR-452-5p
hsa-miR-4662a-5p hsa-miR-4668-5p hsa-miR-4676-3p hsa-miR-483-3p hsa-miR-5003-5p hsa-miR-548a-3p hsa-miR-548ar-3p hsa-miR-548az-3p hsa-miR-548e-3p hsa-miR-548f-3p hsa-miR-549a-3p hsa-miR-5582-3p hsa-miR-662 hsa-miR-6733-5p hsa-miR-6739-5p hsa-miR-6740-5p hsa-miR-6831-5p hsa-miR-769-5p hsa-miR-8485 hsa-miR-892c-3p hsa-miR-92a-3p hsa-miR-92b-3p

microRNA set: L-cysteine transaminase activity (GO:0047801)
